Organism: Homo sapiens
Source: Enrichr library Jensen TISSUES
Set type: genes or proteins expressed in a tissue or cell type
Resource: http://tissues.jensenlab.org/

Genes (10):
B3GAT1, CD34, CREB3L2, ENO2, HSA-MIR-29C-5P, HSA-MIR-340-3P, NF1, NF2, S100A6, UCHL1

Set: Nerve_sheath
